Gene set: HT115_LARGE_INTESTINE
Species: Homo sapiens
Database: Harmonizome dataset CCLE Cell Line Proteomics
Description: Colon Adenocarcinoma cell line (Cancer Cell Line Encyclopedia)
Link: https://depmap.org/portal/cell_line/HT115_LARGE_INTESTINE
Set type: cell line
Association: gene-cell line associations by differential expression of genes across cell lines
Measurement: protein expression by mass spectrometry

Genes (306):
POMGNT1, SERPINE2, ARL6IP1, APBB2, NRDE2, UQCC6, SLC25A44, FCGRT, KXD1, SLC43A3, WIPI1, FKBP10, RILPL1, PXDN, SFT2D2, LTBP1, SERINC5, TMEM41A, IL1RAP, GAS7, SNAPC4, NTAQ1, COL12A1, ELMO1, DMD,
GPS2, DXO, PBX3, TRMT2B, NDUFA7, SCRIB, NMT2, SPINT2, ZNF532, RRAGC, HLA-C, BACC1, CRCP, NCOA1, LRP4, AGPAT3, RAC2, KIF18B, SPRED2, FRMD6, ECHDC3, AFG3L2, NARS1, MOSPD1, HMGCR,
DMAC2, PCF11, FIBP, SFMBT1, TM9SF2, CAMLG, GPC6, CPT1C, PPRC1, EFTUD2, PAPSS1, PRKCSH, TFDP1, TFAP2A, LAMTOR5, ARPC2, TUBB2A, PCMT1, HNRNPLL, EIF4H, NELL2, SSRP1, HECTD1, HNRNPUL1, DHRS2,
CSTB, RING1, PRPH, DTYMK, PLEKHO2, ZBTB43, CDK11A, UTP18, UBE2D2, TRIM5, UBASH3B, MB, QKI, TMED8, SYNPO, LTAP1, LPIN1, PGRMC1, LAMTOR3, MAP7D2, PKM, PTBP2, ZNF503, FXR1, SMC1B,
DLAT, GABPB1, N4BP2L2, GLCCI1, EIF2B1, SRRT, UBL4A, HCRTR1, PRR12, TOR1A, CAVIN2, SERPINE1, SMIM7, NOTCH2, KLHL22, CIC, RPL6, DDX6, ZBTB4, STAU1, TMEM38B, TTK, GDAP1, RAB14, AGAP3,
PURA, ATXN1, SLC38A12, CLSTN1, OSBP2, PARK7, CD59, S100A2, STC1, MTMR9, DSG3, MAP4K4, MTRR, SGPP1, CPLX1, CALML3, CENATAC, ANKRD49, POLR1E, ACSL3, POLR2F, MMP15, TANGO2, INTS1, MAPKAP1,
UBN2, LSM4, LAS1L, PARP4, DHCR7, BCKDK, MIS12, NELL1, FUNDC2, PIAS1, TMPO, CYP51A1, ZYX, YBEY, ANAPC11, MCC, PLEKHM2, NANS, ACP2, ABCC4, POGLUT1, TRIM13, YIPF4, UFL1, AHCTF1,
LDB1, P3H2, ASPH, CPSF3, ALMS1, PPIA, CCDC85B, ACTL6A, SYNM, LAPTM4B, GPN3, TJP2, PLPP6, CSNK2A2, COL6A2, RIPK2, ATL1, CSNK1D, ZNF598, MTHFD2L, THOP1, AK2, DNAJB2, CCP110, PRRC2B,
EXTL2, ZMYM1, RHOT2, TNIP1, BUB1B, NAGPA, TNNC2, DGAT1, ACAT2, APOC3, ZNF777, LARP1B, NCOA5, EPB41L3, ATL3, ETS1, IFT20, SELENOH, SAPCD2, NTPCR, MAGEC1, DNAJB12, PDLIM5, TCEANC2, MFSD11,
EPN3, TYK2, LRRFIP1, SNX18, ATG14, LAMA3, PPP1R9A, SRGAP3, NR3C1, SERPINF1, NF1, PARP12, NOTCH3, FOSL2, ING2, ZNF281, SATB1, IBA57, RANGAP1, POMT1, SPAG9, SPRR3, RNF169, RERE, BBX,
RFXANK, UQCRC2, CUL7, WDR41, TSEN34, HLA-B, B3GNT3, PTK7, ABCC5, PCBP2, MINDY1, DAXX, MMAA, TMEM115, UBE2Z, LRRC8E, CISD2, MCEE, TFAM, CUL9, DNAJC8, ORAI1, SEC24B, ABRAXAS2, FRAS1,
MAPK9, CPD, ZNF326, GNPDA2, MAN2A1, VPS33A, PAFAH1B2, KCNN4, ZNF608, NEK9, PCDHB2, NR3C2, UBE2R2, NT5C3B, LYSMD2, LY75, YTHDC1, SET, PALM2AKAP2, RPL36AL, CLN8, THTPA, WDR59, ANKRD22, QNG1,
GRPEL1, VASP, KLHL11, DKC1, WASF2, TUT1
